# BTC

Organism: Homo sapiens
Source: miEAA, miRTarBase mature

microRNAs (12):
- hsa-miR-1-3p
- hsa-miR-124-3p
- hsa-miR-192-5p
- hsa-miR-200b-3p
- hsa-miR-200c-3p
- hsa-miR-215-5p
- hsa-miR-3161
- hsa-miR-4717-3p
- hsa-miR-5589-3p
- hsa-miR-5682
- hsa-miR-585-5p
- hsa-miR-599
